microRNA set: AKR1D1
Species: Homo sapiens
Database: miEAA, NPInter mature

microRNAs (28):
hsa-miR-548c-3p, hsa-miR-556-3p, hsa-miR-873-5p, hsa-miR-1539, hsa-miR-1197, hsa-miR-513b-5p, hsa-miR-892b, hsa-miR-450b-3p, hsa-miR-766-3p, hsa-miR-628-3p, hsa-miR-203a-3p, hsa-miR-508-3p, hsa-miR-22-3p, hsa-miR-670-3p, hsa-miR-431-3p, hsa-miR-3193, hsa-miR-1255a, hsa-miR-1255b-5p, hsa-miR-1271-5p, hsa-miR-488-3p, hsa-miR-876-3p, hsa-miR-581, hsa-miR-519e-3p, hsa-miR-96-3p, hsa-miR-627-5p,
hsa-miR-3167, hsa-miR-16-1-3p, hsa-miR-1915-3p
